Organism: Homo sapiens
Source: miEAA, NPInter precursor

microRNAs (1):
- hsa-mir-448

microRNA set: NONHSAG045146
